Disease: primary ciliary dyskinesia 35
Species: Drosophila melanogaster
Database: Alliance of Genome Resources disease annotations
Description: A primary ciliary dyskinesia that is characterized by autosomal recessive inheritance with absent outer dynein arms, immotile cilia, variable occurence of laterality defects and recurrent upper and lower respiratory infections and has material basis in homozygous mutation in the TTC25 gene on chromosome 17q21.
Identifier: DOID:0110620
Synonyms: CILD35; ODAD4-RELATED CONDITION; primary ciliary dyskinesia 35 with or without situs inversus
Parent terms: is a primary ciliary dyskinesia
Evidence codes: IEA electronic annotation

Associated genes (1):
- CG13502 (uncharacterized protein): implicated via orthology, IEA based on ODAD4 (Hsa), Odad4 (Mmu)
